Organism: Homo sapiens
Source: Harmonizome dataset COMPARTMENTS Experimental Protein Localization Evidence Scores
Set type: cellular component
Association: protein-cellular component associations by integrating evidence from experimental studies
Measurement: association by data aggregation

Genes (669):
DTNBP1, SEPTIN9, CDK5RAP2, PCNT, ZNF592, TIPARP, PCM1, NUDT6, TEKT2, MKKS, NME8, INPP4B, LIMA1, FABP2, CALD1, PSMD12, NUTF2, DCXR, TACC3, HAS3, KIFAP3, RHBDD3, CCDC40, WDR93, TOP6BL,
TERB2, SRPX2, WDR37, FTH1, SLC24A1, FLNA, NAP1L1, KARS1, TSPAN33, RPL22L1, CLK4, COL11A1, SEPTIN2, FHL2, TTI2, NCAPH, CEP170, IFT20, EPS15L1, SYNJ2, PDLIM7, SHMT2, PCYT2, ZDHHC18, KIAA1671,
MED24, MAP4, SUGCT, SKA1, ZNF766, SPIB, ADAMTS20, SEPTIN12, ZNF347, ACTN4, EFNB1, SMU1, LUZP1, ACTN1, NECTIN3, WWC3, TMT1B, DYNC2I1, ENGASE, TMEM200C, PRICKLE3, RPAP3, NUDT17, TRUB1, TMTC3,
TTC39A, RAPGEFL1, PDLIM5, NIBAN2, DYNC1H1, MDH1, CASP8, AKT1, NUDCD2, LONRF1, MAP7D3, LARP6, MAP7D1, IRAK4, HIPK1, ACVR1C, PDLIM4, PEAR1, YIF1A, PSTK, ADCK2, ATP11B, NPM3, TMEM25, DBN1,
WDR83, QRSL1, SMAD4, JTB, NUAK1, FGD4, ZFAND1, KEAP1, COBL, CAMSAP2, H1-0, THAP6, YOD1, FAM216A, CROCC, BFSP1, PRMT9, DHDH, CDK16, DHX57, CLEC11A, ANKRD24, N4BP1, N4BP2, SLC46A3,
MEGF6, STX8, RAB23, ANKRD10, SAXO6, SUSD1, HAUS7, HAUS2, TNFAIP3, MARCKSL1, CYLD, TTLL9, ZNF185, FAM184A, FLII, MAD1L1, OFD1, SNAP25, LIPT2, WDR90, CEP97, UQCC6, CA11, TUB, TDRKH,
SLC3A2, CTDP1, MFSD6, TACC1, ATF4, KATNA1, PKN2, SHCBP1, KNSTRN, UBE2K, SNAP29, RTN4R, LDLRAP1, SLC16A3, ARHGAP33, ARHGAP39, LRCH1, AVEN, LGI2, LMO7, MARCHF7, STX6, VSTM2L, FRMD1, MCM2,
SLC25A48, PACS1, DRC9, APOA4, KIF2B, STC1, MED12, CNN3, FNDC7, DRAM2, APEX1, PLK4, RPP30, DENND5B, CEP152, CEP20, ZNF44, CDC45, CDC42, ENSA, MICALL1, GSN, MINDY1, DLK1, MCM3,
CRYBG1, TOR1AIP1, STRN3, CCDC66, TBC1D9, FRMD4B, TAF1A, CSK, SH3BP2, CYB5D2, BCO2, AATF, BUD31, XKR4, SLC35A5, TMEM115, DPY19L3, ID2, ID3, OSGEP, CYB5B, MRPL34, MTMR11, GINS4, ANO7,
SOCS6, DNAL4, DNAL1, GPR132, RAI14, PNPLA7, C21orf91, PRKRIP1, BRMS1, ASRGL1, KIF5B, BZW2, TNNC1, TRPC7, MYH9, CNNM4, SEPTIN10, AK5, PARVA, TUBGCP4, TUBGCP5, HPS4, SPTAN1, TGIF1, NIN,
MYO5A, TMOD3, ZNF76, UNC5CL, HEY1, DUSP6, ATG5, TRIM38, DECR2, F11R, LPIN2, SLC1A4, ATRIP, TRNAU1AP, EDRF1, CWC25, C9orf40, CARNMT1, FMO3, CFAP119, TSEN2, PAN3, CEP164, ZNF74, MAPRE1,
NTRK3, AKAP7, AKAP9, DNAJC8, DNAJC5, MTCL3, ERBB3, FRMD5, DPF2, VPS45, ZRANB3, NCAN, ZNF174, SNORA25, TXLNA, FEZ1, ATP6AP1, TIMM17B, CLNS1A, NDRG2, MED20, SEPTIN5, SEPTIN7, SEPTIN3, RENBP,
ATP6V1H, RELL1, NFE2L2, ARAP2, BCAR3, AACS, CCDC117, EIF2B4, TARS1, TLE1, MYCBP, NDRG1, MPRIP, SYNJ1, POLR2C, TMEM17, PRSS12, MTMR4, SCYL3, STXBP1, ICE1, PRKCI, CENPB, CGREF1, PLEKHA4,
BLTP1, JAZF1, PODXL, CAPRIN2, COP1, RNF25, HOXC8, UQCC1, IDO1, CDC7, EIPR1, IFT22, WDR35, DYNC2I2, EIF4A2, GIGYF1, AUNIP, CCDC15, ZNF280D, RAB15, RHOBTB1, AGA, BBLN, RAB11FIP3, RAB11FIP5,
GAS6, TAGLN2, TRAPPC8, MAPK1, SYNPO, HSCB, P2RY11, SFR1, DDHD2, OGT, TMEM138, CLDND1, RIC8B, PHF8, WWC2, CHMP1A, ENTPD1, USF3, APBB3, DIAPH3, MAPK3, TYSND1, NIT2, ZNF846, IGF2,
ZFP90, OBSL1, WAPL, CEMIP, KLK10, MRPL18, RTRAF, TWSG1, P2RX4, DST, ZNF81, TRPC4AP, NFATC2, TEKT5, KIAA0753, CEP192, MRPS10, MBP, COL21A1, TCTN3, TCTN1, UBQLN4, DAPK1, PSMD1, CEP350,
GANC, NMT1, VANGL1, ANKAR, PLAT, ZNF701, SMAD7, TCEA2, CUEDC1, ADNP, PRSS8, OTUD7B, DGCR8, NEGR1, SLAIN2, CPA4, CLMB, SRA1, KXD1, NPFFR2, POLR3F, POLR3E, POLR3H, OAZ1, HOOK3,
ZSCAN12, ENOX2, WDR47, LHFPL2, PRAMEF12, ASAP1, AAAS, RSRC2, ARHGAP40, NUP107, CDC42EP2, CDC42EP1, CDC42EP4, XRCC4, EXD3, GPR142, ZNF415, GLIPR2, ACTN2, HEMK2, TSPAN12, ALG2, TRAPPC14, MEAF6, MPHOSPH9,
DYNC1I2, PGLS, ZNF112, PRKAR2B, GSDMC, DLGAP5, CHMP5, BBOF1, PSMB7, PSMB4, PSMB3, SNAP91, LRIF1, DENND2B, GPATCH2, SORBS1, FKBP11, CCP110, NGLY1, NOTCH3, IFT43, CAPS2, TSPYL2, XIRP1, B4GALNT4,
SIGLEC10, KIFC1, TNKS2, YWHAG, LRRC7, TNFRSF12A, SCNN1D, FAM91A1, ARL6, CRTAP, DCTN2, KNTC1, ZNF274, MAP7, TMTC2, ZNF519, INPP1, IGBP1, KCTD17, ANAPC7, CHPF, DENND10, TRIM2, CEP128, FSD1L,
LSM6, PLCD1, BLOC1S6, SLC38A6, NCOA5, CISH, FRYL, FCHSD2, FANCL, MAPKAPK2, SRRM3, PPP1R12A, LAS1L, COPB2, HPF1, SMTN, MAP4K3, EIF4EBP2, PXK, STAG2, GIT2, PDE8B, TET1, ACADS, NFE2,
AMIGO3, EYA4, EYA2, IGFN1, ZNF397, PRC1, PSMD9, PPP1R12B, TAS2R42, KCTD4, PXN, MMP15, ZC2HC1A, SCLT1, RIOK3, DDX59, GNB5, BPTF, ZNF408, FLNB, DCAF13, HMMR, RPRD2, KLHL23, TRAF3,
ELL2, DHRS1, HARBI1, ZC4H2, ZNF263, VLDLR, INTS6, CLEC16A, MAP2K5, DEMA1, GYS1, RETREG2, ATG4A, TMC3, UXT, DNAJA1, RAPH1, DGLUCY, CTPS1, CFAP54, UBASH3B, ARHGEF28, DHRSX, TLN1, STRN,
IQCB1, EMC3, EXOC1, EXOC6, CENPE, SSH3, CENPU, ZNF768, ANKRD45, MRRF, KANSL1, RBM39, SPAG1, TMEM132C, CEP57, ARHGAP29, TRDMT1, ACVR2B, LYSMD4, PPP2R1B, TMEM186, TAF5, FNIP2, PSMA3, RPIA,
ZFP62, PCIF1, PACRGL, PPDPF, ZNF654, C1RL, TBCA, LRRFIP2, CPE, NHERF1, MPZL1, DYNC1LI1, KCNK6, GTF2F2, ALPK1, CNTROB, TFAP2A, RPA1, PHC3, GP1BA, APOB, WASHC3, CCDC57, TTBK2, DFFA,
NEK8, AURKA, ESAM, ERP29, FAM53A, CEP72, MFN1, SVIL, PSMA1, ENKD1, AGPAT2, UBR4, AHSA2P, KIF18A, RNF141, POLR1F, NTAN1, INPP5B, VPS37A, ADAM23, PMS1, PMS2, PGM1, SYTL4, SYTL5,
SZT2, PAFAH1B1, SHLD2, NAE1, USP37, KIF26B, ZC3H8, ZC3H4, ERAL1, APOL6, LCP1, DDX10, NCAPG, TRPM2, CD82, ARL6IP6, PDGFA, SQLE, PGM3

Gene set: cytoskeletal part
Any constituent part of the cytoskeleton, a cellular scaffolding or skeleton that maintains cell shape, enables some cell motion (using structures such as flagella and cilia), and plays important roles in both intra-cellular transport (e.g. the movement of vesicles and organelles) and cellular division. Includes constituent parts of intermediate filaments, microfilaments, microtubules, and the microtrabecular lattice. (Gene Ontology, GO_0044430)
